symbiont-mediated suppression of host innate immune response
Candida tropicalis MYA-3404, Gene Ontology annotations

A process in which a symbiont inhibits or disrupts the normal execution of the innate immune response of the host organism, the host's first line of defense against infection. The host is defined as the larger of the organisms involved in a symbiotic interaction.

Identifier: GO:0052170
Synonyms: down regulation by symbiont of host innate immunity; down-regulation by symbiont of host innate immunity; downregulation by symbiont of host innate immunity; negative regulation by symbiont of host innate immune response; negative regulation by symbiont of host innate immunity; negative regulation of host innate immune response
Parent terms: is a symbiont-mediated perturbation of host innate immune response; is a symbiont-mediated suppression of host immune response
Aspect: biological process
Evidence codes: IEA electronic annotation

Genes annotated directly (1):
- CTRG_02903 (uncharacterized protein): acts upstream of or within, IEA
